# GLYCINE

Organism: Homo sapiens
Source: Probes & Drugs

Targets (24):
- GCAT (glycine C-acetyltransferase): substrate
- GPRC6A (G protein-coupled receptor class C group 6 member A): agonist
- GLRA1 (glycine receptor alpha 1): cellular pActivity 4.03
- GRIN3B (glutamate ionotropic receptor NMDA type subunit 3B): biochemical pActivity 6.77
- GNMT (glycine N-methyltransferase): substrate
- GATM (glycine amidinotransferase): substrate
- GPR18 (G protein-coupled receptor 18): substrate
- GLYAT (glycine-N-acyltransferase): substrate
- ALAS2 (5'-aminolevulinate synthase 2): substrate
- GLYATL1 (glycine-N-acyltransferase like 1): substrate
- GRIN1 (glutamate ionotropic receptor NMDA type subunit 1): biochemical pActivity 6.77
- AGXT (alanine--glyoxylate aminotransferase): substrate
- GRIN3A (glutamate ionotropic receptor NMDA type subunit 3A): biochemical pActivity 6.77
- GRIN2D (glutamate ionotropic receptor NMDA type subunit 2D): biochemical pActivity 6.77
- OR51E2 (olfactory receptor family 51 subfamily E member 2): cellular pActivity 7.24
- GLYATL2 (glycine-N-acyltransferase like 2): substrate
- BAAT (bile acid-CoA:amino acid N-acyltransferase): substrate
- GARS1 (glycyl-tRNA synthetase 1): substrate
- GSS (glutathione synthetase): substrate
- GRIN2B (glutamate ionotropic receptor NMDA type subunit 2B): biochemical pActivity 6.77
- SLC6A9 (solute carrier family 6 member 9): biochemical pActivity 4.5
- ALAS1 (5'-aminolevulinate synthase 1): substrate
- GRIN2C (glutamate ionotropic receptor NMDA type subunit 2C): biochemical pActivity 6.77
- GRIN2A (glutamate ionotropic receptor NMDA type subunit 2A): biochemical pActivity 6.77
